Set: relb
Organism: Homo sapiens
Source: Harmonizome dataset GeneRIF Biological Term Annotations
Set type: biological term
Association: gene-biological term associations from literature-supported statements describing functions of genes
Measurement: association by literature curation
v-rel avian reticuloendotheliosis viral oncogene homolog B.  (NCBI Entrez Gene Database, 5971)

Genes (26):
AHR, ARNT, CCL19, CD40, CDKN3, CHUK, CTNNA1, CXCL12, CXCL8, EHMT2, ESR1, GSK3B, IKBKG, KLK3, MALT1, NFKB1, NFKB2, PRDM1, RAC1, REL, RELA, RELB, SERPINB5, TLR3, TNFRSF8,
YY1
